GO term: succinate transport
Species: Homo sapiens
Database: Gene Ontology annotations
Description: The directed movement of succinate, the dianion of ethane dicarboxylic acid, into, out of or within a cell, or between cells, by means of some agent such as a transporter or pore.
Identifier: GO:0015744
Parent terms: is a C4-dicarboxylate transport
Child terms with annotated genes: succinate transmembrane transport (6)
Aspect: biological process
Evidence codes: IBA biological aspect of ancestor; IDA direct assay

Genes annotated directly (1):
- SLC13A5 (solute carrier family 13 member 5): involved in, IDA PMID:26324167; IBA

Further genes annotated to more specific terms (5):
SLC13A3, SLC25A1, SLC16A1, SLC13A2, SLC25A10
